Australian bat lyssavirus phosphoprotein (gene: P)
Homo sapiens, Enrichr library Virus-Host PPI P-HIPSTer 2020

Set type: human proteins that interact, or are predicted to interact, with a virus or viral protein
Resource: http://phipster.org/

Genes (9):
CTNNB1, DNAL4, DYNLL1, DYNLL2, GRB2, GSK3B, SRC, STAT1, STAT3
